Transgelins (TAGLN)
Drosophila melanogaster, FlyBase gene groups

Identifier: FBgg0001759

Members (3):
- Chd64 (Chd64)
- Mp20 (Muscle protein 20)
- CG5023 (uncharacterized protein)
